ZNF423 (zinc finger protein 423)
Homo sapiens, ChEA3 tissue library, osteoblast

Content: genes co-expressed with the factor in samples of this tissue

Co-expressed genes (300):
SNTB1, PLN, RP11-504P24.3, SNTB2, MYO1E, AL109923.1, SNX25, DDX6, FAM114A1, VWA8, LPP, RSPRY1, IL13RA1, LRP2BP, SS18, HELZ, RYK, ARID5B, PELI2, KMT2E, PPP1R12B, OLA1P1, HMGN2P38, AAK1, ADGRL2,
ATP5PDP4, MAML2, EML4, FAM151B, SCUBE3, EBF1, UBE4B, DGKH, LONP2, CCDC200, ARFGEF1, SOCS5, PBLD, LIN7A, USF3, USP45, TINAGL1, PRELID3BP5, RP11-274B21.1, LCA5, AKAP9, LASP1NB, DENND4A, MID2, SEC31A,
TRIM33, NBEAL1, ZMYM4, ZC3H11A, C2CD2, PPP1R2, SLC30A7, MORC3, RBMS3, PRR14L, VGLL3, MARCKS, PABPC1P11, UBE4A, PRKAA1, LARP1B, PIK3C2A, HGF, GK5, MAP2K4, SMG1P6, RLIM, RP11-1113L8.6, BIVM-ERCC5, UBR5,
C11orf65, BRAF, OR7A19P, VMP1, PAN3, TPP2, RP11-757O6.4, ATAD2B, RIMKLBP2, MBNL2, RP11-568G11.4, CTBP2P8, TTC3, RPL26P31, AASS, RP11-462D18.2, OSMR, SPATA1, KLF12, RNASET2, COG7, RC3H1, RIPK1, ZNF398, SLC9A7P1,
PRDM16, USP9X, TFPI, DOCK1, ASCC3, GJA1P1, PTEN, EPM2AIP1, ASH1L, CTB-75G16.1, RDH5, XPR1, MICU3, CCDC6, TRIP11, PMS2CL, CHD9, PCDH18, INO80D, MON2, ZNF91, SCAF8, HNRNPA1P14, ZBED6, SLC16A7,
NF1, SNX30, CALM2P2, ZRANB1, STRN, BPTF, NCOA2, RANBP2, CSNK1G1, USP34, KMT2C, KDM5A, DENND4C, PPP6R3, ATG2B, SETX, ZNF292, BCLAF3, ATXN2, RICTOR, RP11-848G14.5, BBS9, ATXN7, PPP3CA, FARP2,
FOXP1, CRIM1, RO60, DMXL2, RP11-555K2.2, FNDC3B, ZNF652, ENPP7P4, CLEC4E, ZNF644, RBAK, SPRED1, ACTG1P14, AMOTL2, ATL3, ZBTB1, KCTD18, MAGI1, GOLM2, KDM5B, MTRNR2L7, HECTD1, ZYG11B, ATMIN, RP11-1264N5.1,
SATB2, PTP4A2, PTPRQ, TOPORS, ECPAS, GCSAML, RNF180, ZXDB, MBD5, FAM106DP, DSE, SKIC3, TBL1XR1, FMO3, DIDO1, AC011933.2, ZNF436, DENND1B, LMTK2, XRN1, ERBIN, RP11-378G13.2, UBR2, WASHC4, GJA4,
USP32, MIER1, NOTCH1, OR2A1, CTNND1, GOLGB1, BLTP1, TUT7, MBD2, ARIH1, BIRC6, CEP85L, PHC3, HIF1A, BRWD1, MED13, ADGRF5, RP11-613M10.8, GAPVD1, TIGD6, AP000619.6, RP11-792A8.3, DYNAP, BTBD7, FRS2,
LAPTM4BP2, ZBTB41, ENDOD1, ZNF772, AC108059.4, ZNF407, ERCC6L2, VPS13B, MLH3, NCOR1, ATF2, GALNT5, MIB1, DMXL1, CADPS2, AC108938.5, TAOK1, PHF20L1, MTCYBP18, APPBP2, PRDM15, ZNF782, TECRL, PARGP1, NCAPGP1,
LDHAL6B, RP11-834C11.7, TMTC3, ZNF776, GSTM3P2, MTCYBP32, BRD10, TASOR, PTPRJ, CCNB1IP1P1, ZNF800, TRIM13, MYO1B, ITCH, TRPC4, PMS2P3, PFN1P2, SRP72P2, ZNF587, ACOX1, GPATCH2, MYO9A, TULP4, RLF, TDRD3,
ARHGAP12, ZDHHC20, AFF4, GJA5, NNT, CDK13, TCP11L1, CNOT2, ANKIB1, LRIG2, ZNF148, CEP350, SATB1, FAM193A, CSNK1G3, MBNL1, ANO3, ZNF236, IRAG2, WDR7, RP11-819M15.2, ITSN2, ARID2, FBXL4, E2F6P2
